Organism: Homo sapiens
Source: ChIP-Atlas target genes
Method: ChIP-seq peaks within 1 kb of the transcription start site, averaged over public experiments; at most 1,000 genes are listed

Genes ranked by mean peak score (1000):
PLD3, C19orf47, TOM1L2, DRC3, RSPRY1, PSME3IP1, BAX, RBM15, TADA1, GNB2, SNRPA, ACTMAP, SLC25A32, DCAF13, DVL2, OSGEP, APEX1, SLC33A1, VPS33A, SUPV3L1, UBE2B, CDKL3, ATP6V1G1, RC3H2, CCNT1,
CHMP4A, EMC2, ILF3, PICALM, TNPO2, RAB5A, EFHB, RIMOC1, FAM117A, DNAJC16, KLHL12, MCOLN1, SGO1, PTBP1, COMMD4, RNASEK, ZFYVE26, TBC1D30, GNS, RAB3GAP2, MRPL27, EME1, ZNF789, RAD9A, LIN52,
ALDH6A1, TRAPPC2L, GALNS, BLOC1S1, WASHC2C, DCTN4, KIAA0513, ALG1, UBE4B, ZNF292, DENND6A, CAPN10, ZNF512, HEXA, ATP6V1H, AGTRAP, SLC36A1, HACL2, TMEM116, MORC2, ERP29, FNDC3A, CLN3, SAE1, EIF4B,
DHPS, KAT5, FDX2, QTRT1, MRPS2, PIERCE1, DEPDC1, ZC3H11A, NUDCD3, NUP188, DOLK, TEN1, ACOX1, ORAI1, WASHC2A, LNPK, GET4, MED28, SBNO1, VPS26A, HNRNPA3, WDR62, THAP8, PIP4P1, FAM13A,
SPOCD1, ARFGEF2, AFF4, MARCHF8, MIGA2, CNPPD1, TMEM71, PHF20L1, BROX, AIDA, TDG, RETREG2, USP28, WASHC5, NSMCE2, SIRT1, TAF6L, ZC3H18, CYP20A1, SUB1, WWP2, TSC2, NTHL1, PIP4K2C, SREK1,
ZNF84, DRAP1, C11orf68, CDK7, UQCRC2, STX4, LATS2, EPC1, HNRNPH2, CDK20, CHAF1A, TNFAIP3, PHF3, USP32, CDK4, TMEM258, FEN1, ZNF324, SLC25A6, RGL1, ARPC5, HPS5, GTF2H1, FMR1, TRUB2,
COQ4, PLBD2, RRAGB, HAPSTR1, PABPN1, PET117, KAT14, SLC35F6, HSPBAP1, KDM4C, GAA, CCAR1, UBAP2, NTMT1, LAMTOR1, LAMP1, ATP6V0B, VPS11, RNF220, TSR3, GNPTG, SPNS1, NAPA, PRKCSH, ODAD3,
WDR75, COMMD9, UBAP2L, LTAP1, ZNF367, RPUSD4, SIRAL1, TIMM13, MTHFR, CLCN6, ZNF322, ANKHD1-EIF4EBP3, ANKHD1, LRRC37A3, HYAL2, UBE2Q1, SUPT16H, TOM1, USP9X, CUL5, PIAS4, U2SURP, TRMO, CENPN, XKR9,
LACTB2, RITA1, DDX54, ATP6V0D1, MAPK3, CSTB, PMVK, NAA50, ATP6V1A, ATP2B1, CALR, RELB, CEP162, ATXN7L2, WDR81, RNF146, RAB21, MFSD1, HNRNPD, GMNN, MRPS18C, HELQ, SOCS5, EFCAB10, EIF4G1,
VAC14, OGDHL, EFTUD2, DNAAF19, VPS26C, PPP1R13L, POLR1G, TNRC6B, RWDD1, CRB3, STK4, TOGARAM1, KLHL28, POR, PDXDC1, LRPPRC, THRAP3, MTCH1, CHM, STX6, SMARCD2, ATR, GZF1, FAM53C, CDC25C,
DUSP1, HOXC5, ANKRD13A, CYTH3, AKAP11, LGALS8, HINFP, BPTF, THAP6, CDIPT, PTPDC1, MICU1, FLCN, ZNF219, PCM1, FBXO33, PTDSS1, MTERF3, MTM1, MRPS23, FUT1, IRF9, TOPORS, TZMP1, MICOS13,
HSD11B1L, AP5Z1, PIP5K1A, DOHH, TSC1, GFI1B, SERF2, UTP18, MBTD1, TARDBP, MBD6, DHDDS, ATG101, TIGD5, EEF1D, RHNO1, FOXM1, WBP2, SMNDC1, NOL8, CENPP, GIT2, LAMTOR4, ATP6V1C1, PDGFB,
RPN2, MROH8, ZNF668, ZNF646, NR6A1, FKBP5, SPRING1, RNFT2, BZW2, ANKMY2, PRMT3, ANKRD12, MITD1, SLC35A5, ATG3, PRORP, PPP2R3C, SNX15, ETV1, HDAC4, CUTA, CD164, SNIP1, SETD1A, ZNF687,
ASXL2, SPPL3, RXRA, EIF3B, ORC4, MBD5, GTF2A1, INTS10, STK17B, ARMCX6, CDON, LRATD2, NRBF2, MYL12A, UBN1, GLYR1, C19orf25, OXR1, CBX6, POLG, E2F6, CABLES2, UFD1, CDC45, COMMD8,
TSEN54, CASKIN2, HDAC2, CHIC1, PIK3R3, DYRK1B, SCAPER, KANSL3, DGAT2, ASPSCR1, YY1AP1, DAP3, PRKCI, BAZ2A, UROD, HECTD3, TJP3, OSBPL8, ATP8A1, PWP1, PRPF40A, ARL6IP6, GBA1, D2HGDH, WWOX,
WDR19, STK35, MEMO1, RMND1, INO80C, DCPH1, GCDH, PPT1, CCNYL1, EED, MED13, HEATR1, FOS, RMC1, MFF, NEU1, TMC6, PHF20, GRN, NPAS4, NDUFB1, CPSF2, COPS7A, TSNARE1, SGMS1,
MYL12B, SLC35B1, EEF2, TIMM8A, HOXC13, RNF187, DIP2B, TRAPPC9, EPG5, GALC, AMZ2, RPS28, NDUFA7, HOXB7, PNN, FUS, RCAN1, ACAD9, RPL19, LSR, AHCYL2, TCP11L2, THNSL1, C21orf91, TSLIG1,
RBBP4, WDR43, GUF1, TOP3A, SMCR8, MNT, MYO9B, HAUS8, IQCH, AAGAB, PPP6R1, COMTD1, STMN1, C7orf25, ZNF507, CUL2, UBE2V1, MAFG, RNF115, POLR3C, TEX10, SSR3, HASPIN, CDK16, UBE2S,
GLMP, PCNX3, MAP3K11, BCL6, YTHDF1, ATF7-NPFF, ATF7, SYNRG, SLC31A2, ELP3, GET3, SCO2, SSBP1, ADGRL1, HSPA9, NPTN, AURKAIP1, SUMF1, PAXIP1, ZNF207, ASH1L, NPY1R, HSDL1, DNAAF1, GJC3,
PFDN4, FDXR, TSPAN4, POLR2L, CFAP221, DNAAF3, CAPNS1, TOMM20, NSA2, GFM2, PPM1L, TMEM260, UQCRH, LRRC41, TEX2, CACTIN, HAGH, FAHD1, WASF2, VPS35L, SLC12A6, PDE8A, XKR7, NRL, PARK7,
SIRT4, TTLL11, FKBP3, POC1B-GALNT4, NFX1, GPRASP3, RPL22, PBXIP1, OGA, NEURL2, CTSA, RBBP6, FZD1, FBXL2, USP36, NET1, RAD23A, GHDC, IFT52, MTRNR2L2, DISP3, SOCS2, SLC26A2, SLC25A13, UROS,
BCCIP, GABARAP, SYT7, TPRA1, LRCH4, FBXO24, UTP11, TBC1D13, SLC35E2A, CLTA, ARRDC4, SMC3, IQSEC3, EXD1, CHP1, NAGPA, YARS1, S100PBP, VGF, COMMD3-BMI1, COMMD3, INO80, UVRAG, ZFAND3, SNAP29,
PI4KA, INAFM2, TMED2, EIF3K, HBP1, PSIP1, SEPHS2, USP3, UBTD1, MMS19, AIFM1, RRAGC, PRMT1, ZMYM6, EFCAB14, HOOK2, KDM6A, DENND4A, TRAPPC6A, BLOC1S3, ZNF609, GPATCH3, CNOT10, TRAPPC8, TSN,
NME1-NME2, NME1, MFSD12, AATF, HEATR5A, MCM7, AP4M1, COA7, CAPS2, CREBRF, ATL2, SELENOW, MAP4K1, WWP1, PTCD3, POLR1A, TRIM25, SKIC3, ARSK, SLC35B2, OGDH, CIPC, CCDC32, STEEP1, DAZAP2,
RBBP5, ATP6V0E1, RNF44, TRIM37, HDAC5, CNOT6, RPS12, MCRIP1, OTUB2, ABCB6, EXOC1, CC2D1B, PWWP2B, ATOSA, CDCA7, ZBTB40, RLF, PTCD1, KCNAB2, CPSF4, PRKDC, MCM4, FUBP3, VDAC2, ALDH4A1,
ATP6V0C, RBPJ, ADAM10, MAZ, RNLS, NOCT, COMMD6, C19orf48P, NUTM1, NOP10, MTCH2, GTF2B, POLR2J3, KDSR, ULK4, SS18, CENPE, PUS10, PEX13, NDUFS7, CMTR2, LONP1, CATSPERD, NUP85, STRBP,
VPS8, THUMPD1, C19orf53, LEFTY2, TMED10, LZTS2, CCDC59, SNX17, EIF2B4, OTUD3, UBC, NUF2, ZNF524, FIZ1, GTPBP6, MTRNR2L8, WDR5, PDE12, YJU2, NUDT9, ARMH3, CAMK1, MRPS15, SPAG9, USP15,
UBXN1, WASHC4, HHIPL1, CCDC85C, CDCA7L, BMF, USP31, CLPTM1, RAB7A, AFF1, RPL32, PRPF3, ARID1A, SLC25A51, CAPN7, ATF4, BOD1, KLLN, IP6K1, STAT6, DNAJB12, RNF121, LOC100133315, ACAP2, ZFP14,
TBC1D17, AKT1S1, TNPO1, SLC25A26, SZRD1, C8orf74, RPL13A, DNAH2, BZW1, MCCC1, MED23, LSG1, DNAJC28, VTI1B, HADHB, HADHA, TXLNG, RIT1, MXRA8, MAOA, COPS4, LAMTOR5, RHBDD3, GTF2H4, EWSR1,
MLX, POFUT3, UBOX5, FASTKD5, MED13L, STX18, JCAD, SURF6, ZNF280A, TDP1, EFCAB11, ZC3H4, THAP5, DNAJB9, SAXO2, EFL1, RBM19, ITGB1BP1, CPSF3, EHMT2, C2, VIRMA, PGD, GEM, EIF2D,
CCDC106, POC1A, GIGYF1, CITED2, PDK2, TRIP4, CCDC125, DCLRE1B, AP4B1, CIZ1, POLR1B, SLC61A1, GPR108, UTP20, RFESD, GPATCH1, GCLC, RESF1, PATL1, CLUH, TRMT1, CLTC, KHSRP, VPS35, ITPRIP,
HSD17B14, SLC35A4, APBB3, EIF1B, NDUFAF5, ESF1, STX16, QRICH1, KIF16B, SRRM1, DMAP1, CACUL1, PNO1, LMTK2, ADK, ZNF408, ARHGAP1, RMND5A, HPS3, SLC49A4, RIC1, COA8, BAG5, GNA13, MTBP,
MRPL13, CASZ1, ZNF335, MCUR1, SRBD1, TTLL7, ACTR3, KIF1C, INCA1, CORO7-PAM16, CORO7, TTC21B, CKAP5, NDE1, MARF1, GOLGA3, PKN1, PXK, ACBD6, HIPK1, FLYWCH1, RCCD1, ITGB3BP, EFCAB7, CASC3,
RNFT1, XPNPEP3, ST13, FRAT1, ADAR, PPP5D1P, COXFA4, CALM3, FRG1, CDK5RAP3, MYL5, CNPY2, ATP5ME, DYRK1A, SLC35E2B, PSMA1, N4BP3, LANCL2, DDX39A, CLCN5, CCNG2, HNRNPM, SDHC, SEC61B, ALG2,
SLC25A38, MCM2, RAC1, XYLB, TDP2, ACOT13, TBL1X, RHEBL1, RNF103-CHMP3, ZMYND12, PPCS, CCDC30, RBM28, CFDP1, SAYSD1, EIF3A, C22orf39, OPA1, SCNM1, LYSMD1, EPB41L5, HTR5A, SRFBP1, SREK1IP1, CWC27,
TBC1D5, PEX11B, SSBP2, RCBTB1, CELSR3, PPIB, HOXD11, AKIRIN1, PLS1, CPEB4, FNIP1, SQSTM1, SF3B1, BUB3, ZSCAN32, ZNF174, ZNF300, UBE2I, AP3S2, CEP63, ANAPC13, SLC39A6, PDE4C, SRSF3, RBX1,
STARD13, PHC3, INSIG1, FZD9, FAM156A, PHKG2, TMEM14C, IPO4, CNEP1R1, RIOK2, SF3B6, FAM228B, FARSB, DPP9, FAM20B, INKA2, GEMIN5, SLMAP, BSG, SNRPC, XXYLT1, MADD, TMEM167B, TADA3, ARPC4-TTLL3,
ARPC4, INTS4, PRR19, PAFAH1B3, TSFM, RRP15, TIMM9, KIAA0586, C9orf85, ABHD17B, FAN1, PUM3, AP3B1, PXMP2, POLE, OSGEPL1, VPS72, UPF2, SMYD4, RPA1, AP3S1, LSM5, GINS3, CCDC38, AMDHD1,
PLEKHG2, AMDHD2, WDR74, TRNAU1AP, GRIPAP1, MGAT4B, TUT1, MAPK1, LRRC8A, KYAT1, DDX41, CLCN7, SNX16, SMG8, TMEM245, CA11, PPP2R5B, ATF6, IMMP2L, SEC13, TNK2, TPP1, PDP1, PPM1H, DUS2,
DDX28, SUGCT, MPLKIP, LNPEP, MNX1, CEBPA, DYM, ANKRD39, SREBF2, SLC38A7, MTMR14, NARF, FCSK, RPL38, CD2BP2, ATXN1L, SLC37A3, SPG21, GSTO2, TOX4, RAB2B, TNPO3, ARL8B, FAF1, KLHDC10

Factor: TOE1 (target of EGR1, exonuclease)
